Organism: Homo sapiens
Source: Harmonizome dataset GAD Gene-Disease Associations
Set type: disease
Association: gene-disease associations curated from genetic association studies
Measurement: genetic association by data aggregation from genome-wide association and other genetic association studies

Genes (15):
- HLA-DQB1 (major histocompatibility complex, class II, DQ beta 1)
- HLA-DRB1 (major histocompatibility complex, class II, DR beta 1)
- IFNG (interferon gamma)
- IL10 (interleukin 10)
- IL12A (interleukin 12A)
- IL1A (interleukin 1 alpha)
- IL1B (interleukin 1 beta)
- IL1R1 (interleukin 1 receptor type 1)
- IL1RN (interleukin 1 receptor antagonist)
- IL2 (interleukin 2)
- IL4 (interleukin 4)
- IL4R (interleukin 4 receptor)
- IL6 (interleukin 6)
- TGFB1 (transforming growth factor beta 1)
- TNF (tumor necrosis factor)

Gene list: pemphigus vulgaris
An autoimmune blistering disorder. It is characterized by the presence of painful blisters and erosions in the skin and mucous membranes. (Experimental Factor Ontology, EFO_0004719)
